Organism: Homo sapiens
Source: Enrichr library Rummagene transcription factors
Set type: gene sets mined from supplementary tables of open-access papers
Resource: https://rummagene.com/

Genes (61):
- AGBL2 (AGBL carboxypeptidase 2)
- AMOTL1 (angiomotin like 1)
- ANKRD12 (ankyrin repeat domain 12)
- BRPF1 (bromodomain and PHD finger containing 1)
- CACHD1 (cache domain containing 1)
- CARF (calcium responsive transcription factor)
- CARNS1 (carnosine synthase 1)
- CCND1 (cyclin D1)
- CCNE1 (cyclin E1)
- CDKN2A (cyclin dependent kinase inhibitor 2A)
- CDKN2AIP (CDKN2A interacting protein)
- CELSR3 (cadherin EGF LAG seven-pass G-type receptor 3)
- CHD8 (chromodomain helicase DNA binding protein 8)
- CUL9 (cullin 9)
- DCLRE1C (DNA cross-link repair 1C)
- DLL1 (delta like canonical Notch ligand 1)
- DTX4 (deltex E3 ubiquitin ligase 4)
- EPHA3 (EPH receptor A3)
- FBXW7 (F-box and WD repeat domain containing 7)
- FOXM1 (forkhead box M1)
- HECW2 (HECT, C2 and WW domain containing E3 ubiquitin protein ligase 2)
- IFT140 (intraflagellar transport 140)
- IWS1 (interacts with SUPT6H, CTD assembly factor 1)
- JAG1 (jagged canonical Notch ligand 1)
- KLF5 (KLF transcription factor 5)
- KMT2E (lysine methyltransferase 2E (inactive))
- LFNG (LFNG O-fucosylpeptide 3-beta-N-acetylglucosaminyltransferase)
- LPP (LIM domain containing preferred translocation partner in lipoma)
- MAGI2 (membrane associated guanylate kinase, WW and PDZ domain containing 2)
- MAML1 (mastermind like transcriptional coactivator 1)
- MAST3 (microtubule associated serine/threonine kinase 3)
- MDM4 (MDM4 regulator of p53)
- MMS22L (MMS22 like, DNA repair protein)
- NOTCH1 (notch receptor 1)
- NOTCH3 (notch receptor 3)
- NOTCH4 (notch receptor 4)
- NPM1 (nucleophosmin 1)
- PLEKHA8 (pleckstrin homology domain containing A8)
- PLEKHA8P1 (pleckstrin homology domain containing A8 pseudogene 1)
- PRDM2 (PR/SET domain 2)
- PTEN (phosphatase and tensin homolog)
- RFLNA (refilin A)
- SCAPER (S-phase cyclin A associated protein in the ER)
- SETD2 (SET domain containing 2, histone lysine methyltransferase)
- SHPRH (SNF2 histone linker PHD RING helicase)
- SMG1 (SMG1 nonsense mediated mRNA decay associated PI3K related kinase)
- SMG5 (SMG5 nonsense mediated mRNA decay factor)
- SMG7 (SMG7 nonsense mediated mRNA decay factor)
- SNRK (SNF related kinase)
- SPTBN2 (spectrin beta, non-erythrocytic 2)
- STK11IP (serine/threonine kinase 11 interacting protein)
- STRADA (STE20 related adaptor alpha)
- SWAP70 (switching B cell complex subunit SWAP70)
- TEP1 (telomerase associated protein 1)
- THAP12 (THAP domain containing 12)
- TRIP12 (thyroid hormone receptor interactor 12)
- TTLL5 (tubulin tyrosine ligase like 5)
- UACA (uveal autoantigen with coiled-coil domains and ankyrin repeats)
- ZFP91 (ZFP91 zinc finger protein, atypical E3 ubiquitin ligase)
- ZMIZ1 (zinc finger MIZ-type containing 1)
- ZNF668 (zinc finger protein 668)

Gene list: PMC4444046-NIHMS644198-supplement-2.xlsx-NOTCH-P53-gene1 TP53
Study: PMC4444046
